Organism: Mus musculus
Source: miEAA, miRBase Seed family mature

microRNAs (1):
mmu-miR-1938

microRNA set: GGUGGGA
